Organism: Homo sapiens
Source: Enrichr library Rare Diseases AutoRIF ARCHS4 Predictions
Set type: genes associated with a disease
Resource: https://amp.pharm.mssm.edu/geneshot/

Genes (200):
RIF1, SLC25A13, ACSM2B, ACMSD, FGL1, LRG1, C8B, HPR, PTGR1, CSRP2, NAMPT, UGT1A3, CFHR1, HGFAC, PRDX3, GLYATL1, MORF4L2, UGT2B4, SLC22A10, MAT1A, ECSCR, PLGLB2, F9, HELLS, GYS2,
LPA, NAT2, SERPINC1, PPP2R1B, AKR1C4, UGT1A4, KNG1, PPIL4, SAA2-SAA4, BCAT1, PLG, PELI1, ABCB11, BHMT2, SERPINA10, ADH1A, AFM, CYP2C19, ADH6, RO60, HPD, HRG, A1BG, HSD17B6, SAA4,
FGG, MEOX2, RP4-608O15.3, APCS, RAD51AP1, FCN2, RP11-925D8.3, RP5-966M1.6, UGT2B7, BHMT, TBX18, XRCC5, YIPF6, SLC22A7, SLCO1B3, IL1B, UGT1A1, SLC25A47, ANGPTL1, MORF4L1, GCGR, FGB, ARG1, AGXT, ARL5B,
CYP1A2, PON3, RDH16, AC011043.1, PDS5B, KCNJ8, HAUS6, TAT, PCK1, ACSM2A, NAA15, ITIH1, SLC22A1, INS-IGF2, BAAT, CYP2A6, RP11-35N6.6, A1CF, ABCG8, GNMT, SLCO1B1, SEC31A, USO1, SMAD5, NBN,
PRPF40A, ACOT12, PGM3, CSNK1A1, AGXT2, C8A, ANG, CYP2B6, CFHR3, SLC38A4, C3P1, HACD3, SRP9, PAH, G2E3, C6, DNAJC3, UPB1, AOX1, CXCL8, MASP2, OIT3, CYP2C9, HAO2, CFHR2,
ADGRA3, GLYAT, SOD2, CFH, DMGDH, F11, GDF2, EIF4E, LRP6, LARP4, C4BPA, CYP2E1, IL6, TIMELESS, SOCS3, SRSF3, CPB2, FMO3, ADH4, CYP4A22, ACSM5, ITIH4, PON1, GNAI3, ABCA6,
CYP2C8, APOA5, RANBP17, DPYS, UROC1, FGA, KLKB1, F13B, APOF, CFHR4, MTND4P20, LIN7C, INHBC, CDC42BPA, FTCD, SLC2A2, CFHR5, CPN2, SMARCAD1, CYP4A11, SDS, ORM2, ORM1, WIF1, NADK2,
GC, HAO1, HLTF, C9, TMEM33, EHHADH, PGLYRP2, LACTB2, ABCB4, ALB, RGN, TGFB2, ANGPTL3, HPX, CYP8B1, RIDA, MBL2, TDO2, FNDC3A, IL1A, TTPA, GCKR, RAB33B, MLLT10, FCN3

Gene set: Weaver Johnson syndrome
